Organism: Caenorhabditis elegans
Source: Gene Ontology annotations
Aspect: cellular component
Evidence codes: IDA direct assay

Genes annotated directly (1):
- arl-13 (ADP-ribosylation factor-like protein 13B): located in, IDA PMID:33460640

GO term: leading edge of dendritic growth cone
That part of the dendritic growth cone which represents the distal part of the structure.
Identifier: GO:0061917
Synonyms: dendritic growth cone leading edge; distal tip of dendritic growth cone
Parent terms: is a growth cone leading edge; part of dendritic growth cone
